Overgrowth of external genitalia
Homo sapiens, Human Phenotype Ontology gene annotations

Identifier: HP:0003247
Parent terms: is a Abnormal external genitalia morphology

Genes with this phenotype in their diseases (6):
- CDKN1C (cyclin dependent kinase inhibitor 1C): Beckwith-Wiedemann syndrome (OMIM:130650)
- GeneID:105259599: Beckwith-Wiedemann syndrome (OMIM:130650)
- IGF2 (insulin like growth factor 2): Beckwith-Wiedemann syndrome (OMIM:130650)
- INSR (insulin receptor): Donohue syndrome (ORPHA:508, frequent)
- KCNQ1 (potassium voltage-gated channel subfamily Q member 1): Beckwith-Wiedemann syndrome (OMIM:130650)
- KCNQ1OT1 (KCNQ1 opposite strand/antisense transcript 1): Beckwith-Wiedemann syndrome (OMIM:130650)
